autosomal dominant intellectual developmental disorder 59
Mus musculus, Alliance of Genome Resources disease annotations

An autosomal dominant intellectual developmental disorder that has material basis in heterozygous mutation in the CAMK2G gene on chromosome 10q22.

Identifier: DOID:0061033
Synonyms: autosomal dominant mental retardation 59; intellectual developmental disorder 59; MRD59
Parent terms: is a autosomal dominant intellectual developmental disorder
Evidence codes: IEA electronic annotation

Associated genes (1):
- Camk2g (calcium/calmodulin-dependent protein kinase II gamma): implicated via orthology, IEA based on CAMK2G (Hsa)
